Set: forebrain neural plate
Species: Danio rerio
Database: FishEnrichr library Anatomy GeneRIF
Set type: genes linked to the term through PubMed papers that mention both

Genes (15):
- shha (sonic hedgehog signaling molecule a)
- zic2b (zic family member 2 (odd-paired homolog, Drosophila) b)
- zic2a (zic family member 2 (odd-paired homolog, Drosophila), a)
- emx3 (empty spiracles homeobox 3)
- lhx2b (LIM homeobox 2b)
- alcamb (activated leukocyte cell adhesion molecule b)
- lgr4 (leucine rich repeat containing G protein-coupled receptor 4)
- vsx1 (visual system homeobox 1 homolog, chx10-like)
- foxg1a (forkhead box G1a)
- lgr6 (leucine rich repeat containing G protein-coupled receptor 6)
- six3a (SIX homeobox 3a)
- pax6a (paired box 6a)
- tcf7l1a (transcription factor 7 like 1a)
- htt (huntingtin)
- lhx9 (LIM homeobox 9)
